# female reproductive gland

Organism: Homo sapiens
Source: Harmonizome dataset TISSUES Curated Tissue Protein Expression Evidence Scores
Set type: tissue
Association: protein-tissue associations by integrating evidence from manual literature curation
Measurement: association by literature curation

Genes (2166):
COG4, G2E3, FADS1, HRG, HELLS, HMMR, DYNC1I2, EIF4B, GPN3, ALG2, HNRNPH3, HAT1, COL6A1, DNAI1, GTF3C5, CENPF, HACE1, ITGB3BP, FDXR, CEND1, TASOR, ASZ1, GALNT14, AHSA1, ADRA2A,
ING2, F10, EMC1, DHRSX, FGG, HMGB1, ERVW-1, CHST9, CAMSAP1, AJUBA, HDLBP, IKZF5, DDX47, CCDC59, ACBD3, GDPD5, FAM131A, DSG1, CCDC91, ANAPC1, AMOTL1, DSTN, CNOT7, GRTP1, CPLANE1,
HYDIN, CES2, DHODH, APOH, CHMP7, MUCL3, CACHD1, AQP8, BRAF, ESR2, HP, CD302, CERS3, GET4, KANSL1L, CETN1, DNAL4, COL6A2, DNAAF1, ARMCX4, DLG4, ALDOA, ARHGAP17, ENSA, ALYREF,
ATF7IP, ACSBG1, CAPS2, ACKR3, FIP1L1, HDHD2, DTX3, INSL3, ISYNA1, DCP1B, CCNL1, FRK, CGGBP1, DMAC2, GABARAPL2, ATP6V1H, DPT, EDC4, ALDH5A1, HLF, CYP11A1, BCAS2, ADAM9, GSTM1, FBXO11,
CAPZA3, HTR7, ADAM21, CLIC4, HS6ST2, BLZF1, EEF1E1, DMC1, WHRN, CSMD3, CHRFAM7A, FAR1, ASAH1, CHD5, GRK2, GTF2E1, IL20, CYB561, ARFGAP2, CD59, ANKRD20A3P, CDR2, KCTD17, FLT1, FNBP4,
BTG4, CNOT2, ETF1, GMPS, HENMT1, C1orf159, GRM1, CREBRF, GINM1, IL1R2, ARL8A, DNHD1, ICE2, ACTR8, ANKRD13A, CCT5, FNDC7, PRMT2IP, FASTK, GREB1, CCP110, APMAP, AK7, BDP1, CHEK1,
EVA1A, DDX27, CHIC1, EQTN, HARBI1, COPS4, AHRR, CCNG1, SIRAL2, GALNT6, EMG1, IKZF2, CARS2, ABCC5, GRB14, EIF2S3, CXXC5, CFAP52, CEP19, DNAJB6, DMRTC1B, CD44, FAM184A, DRC9, AKR1D1,
C4B, AGBL2, FGFBP3, DKK2, CTNND1, HMBOX1, DAZAP1, ATE1, ATP8B2, CCDC9B, ALKBH6, GATAD2A, DENND1B, VPS50, CD300LG, CCPG1, FRMPD2, CABIN1, CAMP, ATPAF1, TLE5, ENO1, FER1L5, FUT7, ODAD1,
COX18, ARHGAP5, GPR137, DNAJC27, DNAAF19, ANKAR, CEP85, GRN, ADK, CCDC25, H2AJ, DOK7, GALC, FAM81B, DDAH1, HSD11B2, DHX40, ANKRD7, CYS1, ADAM7, ACSL4, ARHGAP44, FAH, GPN1, EIF3L,
DCPS, DPP9, HHIP, ATF7IP2, FAM161A, ANO1, GBE1, DNTT, ABCC10, ATG9B, AP4E1, DHX29, HOOK1, CACNA1H, AACS, CCDC14, HIC2, IDH2, CHRDL2, CEP97, APLF, BRF1, ISG20L2, DOCK8, DTL,
CLU, ARFIP2, AP2B1, CATSPER2, GLIS3, AQP11, GPBP1, CUL3, EFCAB3, EFHB, DMD, MINDY3, ACYP1, AOPEP, ACBD4, CD9, ALKBH7, HIBCH, DMRTB1, FAM241B, JAKMIP3, FUBP3, BAG1, ERMARD, CNOT11,
ABCA5, FRMPD1, CRYGD, INTS11, AZGP1, HNRNPF, GIMAP7, BTBD9, CPZ, BTBD2, ABCC12, AMPH, CDYL, FN3KRP, GRAMD1C, CHST4, FARSA, FAM133B, ALDH1B1, BRAP, EIF4G3, FKBP5, GAD1, SOFU1, ANGPTL2,
COPS7B, GNA12, EYA4, EDEM1, EPS8, H2BW1, CCDC47, BAG3, DERL3, FIMP1, ERMP1, C1QTNF9, GJA9, AGR2, ITLN1, CYTIP, CASP8AP2, SPEM2, HORMAD1, ENAH, ERAL1, ARFGAP3, CCDC6, ADCY5, CAMSAP3,
ARMC12, HSPA4L, HOXB4, GSTM4, CDC20, KCTD12, CLPB, CBFA2T2, DEFB118, FNDC3B, GTF3C4, C9orf57, GDF5-AS1, JUN, CEP152, ACRV1, ARL8B, GAS1, HYLS1, COA7, BEAN1, HIF3A, GALNT7, ACOT9, APLP2,
AURKA, GMEB2, EXTL3, DGKD, GOLM1, EEF1B2, TMEM266, CUL5, DARS2, CDS1, HIPK1, GDAP1, HOMEZ, BAP1, AUH, DCT, ACAA1, CCT6B, HNRNPU, GMCL1, GOLPH3L, ADCY10, EML4, GRID1, FANK1,
HOXA5, ASCC1, HMX2, KCTD18, FBLIM1, DYM, DEPDC1B, CARS1, CXorf66, CSNK2A2, CYP4Z1, E2F7, GOLGA1, CD2BP2, DBF4, CD46, ATP11C, IRF9, DIXDC1, BTC, COA3, ASPG, ABHD16A, DIS3L2, H1-2,
ARMC10, HSPB9, GLG1, BPIFB1, DAZAP2, BLID, F11R, FBXO33, ANKLE2, EIF3J, TERB1, ERBIN, HEATR5B, ASF1B, DAW1, DSN1, CDKN2AIP, BARHL1, CIAPIN1, FAM20A, AKAP4, CDK17, EDNRA, CDK2AP1, GPATCH4,
GADL1, GML, IGFBP2, EMD, GPR176, ATXN10, EGFLAM, CNNM2, DYNLT1, CCDC87, AKAP8, DDR1, HSPA5, EPHX4, B4GALT5, CSTF2, FSD1, CNDP2, KCMF1, ASXL2, FTHL17, RLIG1, H2BC10, HIVEP2, IGHA2,
COBL, COQ8B, AKAP12, HNRNPD, GSTM3, FBXL7, EEF1G, FAM8A1, CD40, KCNE1, ATP6V1E2, ADAM32, CLMN, DRC8, ANKIB1, IGFBP7, ACE2, EXOSC7, ESR1, APCDD1L, GOLGA8G, ARHGAP30, ANAPC7, CRCP, CARD17P,
CTSF, HESX1, BPIFB2, HASPIN, FNDC8, CFAP68, DNAH3, JPT2, FECH, HPX, FAF1, CUL1, KALRN, ATP8B3, FAIM, FANCD2, FKBP4, INTS1, ATXN7L3, EFCAB6, ATG4B, ERGIC3, BAGE3, IGLL1, ADO,
KCNJ11, PRXL2B, AQR, FNDC3A, FAM107B, ALDH3A2, C1orf56, COPG1, FCGR2A, CFAP298, EIF3E, PSME3IP1, EXOSC2, INTS4, ATAD2, HDAC5, FBXW2, ERAP1, ARF6, CNOT4, DPYSL2, CTSO, BARD1, HMCN2, H2BC6,
CHKA, IFFO1, BAX, CTSZ, GJA4, ABHD11, FBXL19, ACVR2A, ASB7, DCAF10, CLEC10A, NIBAN2, ADGB, DAGLB, ATP11B, ELAC2, ACTR1B, C10orf90, COA6, ARL1, DOCK11, H3-3B, FKBP10, ASCC2, ADAMTS13,
DEFB119, HNRNPA0, HIBADH, CCAR2, ATXN2L, CYP2U1, HERPUD2, CERCAM, EIF5A2, GLRX2, DNAAF3, ARL4C, DUSP28, CPEB3, CSTF2T, ADAM15, SPATA31H1, CH25H, BICDL1, HAUS6, EBF1, COMP, GNAI2, BRI3, ADAD1,
ACTL6A, CRISPLD2, ARHGAP12, CNTROB, GIPC2, FGB, CTAGE1, GPR157, ADAMTSL5, CAPN14, DDIAS, CEP104, ADCK5, CD320, GSC, CHEK2, IWS1, HNRNPAB, CHFR, CDKAL1, HDGFL3, FNDC1, ADAM30, FBXL5, CWC22,
ACTR6, ARL2BP, DRC1, GASK1A, CTDSPL2, ECD, GPR87, HYCC2, ACOT1, HCFC1, ABCA12, CEP170, DNAJB14, ING1, ETV5, FITM2, EFCAB10, ESF1, ARRB2, C2CD3, FABP3, BCL2L10, GLT8D1, EIF2A, ESCO1,
IL22RA2, DDX19B, DNAJA4, ARHGAP19, DYNLRB2, IKBIP, BMPR1A, EIF5A, COX4I1, DIAPH3, CPE, EPHA6, CYP39A1, CKAP2L, CCDC70, HMGCL, HMGA1, GAPVD1, CDCA2, RIPOR1, ERI2, FSCB, FOXM1, CILP, HOXA1,
BOD1L1, CAPSL, CDK14, DCST2, CDHR1, DAP3, HOOK2, CCDC92, IL37, CD24, AMBRA1, ACSL1, BIRC8, POPDC1, DAZ1, EXD2, CSNK1A1L, CREB1, CDCA3, DIAPH1, EGLN3, HEATR9, DLD, DLGAP2, FLACC1,
POLR1G, ARHGAP36, CEACAM21, BTBD6, EWSR1, FARSB, DZIP3, DMTF1, C9orf78, DKKL1, ANXA11, CDC42EP1, DCTN5, ACP4, HORMAD2, ERCC6L2, CCNA1, FSAF1, CNOT8, IRGC, CPXCR1, BRMS1L, APBA2, EFCAB5, ACTR10,
GLIPR1L2, FRYL, GAK, CCT8, DNM2, ADGRF2P, DZIP1, DDX4, ANGPTL1, FBXO4, DPPA4, ABHD10, EFCAB12, ACTN4, CATSPERD, BAG6, DAZL, CDK5RAP1, GREB1L, JAKMIP1, CLPTM1L, ESPN, CRYGB, DZIP1L, RIGI,
CAMKV, COL13A1, FAXDC2, FAM187B, PUDP, KCNMA1, EXT2, ART3, BIRC2, C19orf18, ABHD14B, ERN1, ALDH1A3, DMRT1, FRAT1, E2F8, DEFB132, INTS13, FMO5, GORASP2, ERH, APOA1, BABAM2, ACADSB, FZD2,
GOT1L1, FAM111A, FBLN7, HSPA14, DEDD, H1-5, DCAF13, CYP19A1, ELOVL5, AAMDC, AP1M2, ARNT, ATG9A, APOLD1, ANXA5, CSN3, EFR3A, DPEP3, DEK, DENND6A, CIPC, BACC1, CHAMP1, AK9, EEF1A1,
EIF6, CPA5, CHTF8, ENPP2, ADPRM, MINDY1, ADORA3, ITGAV, DMRT3, FASTKD2, ACTL9, B3GLCT, GPATCH8, AP5S1, H2BC4, INTS2, CEP135, HINFP, ANKFY1, MTNAP1, FGD4, ALMS1, KANSL3, API5, CTU1,
ANKRD6, IFT22, GABPB1, CFAP65, AHNAK2, DHX33, FRMD4B, ALG1, GTPBP2, DOCK7, G3BP2, GLUD2, GGN, IGDCC3, DNAH1, FSHR, BAZ2A, ARSB, IPO8, AGAP1, EXOC3, IPO5, DPPA3, CDIPT, FEM1C,
SACK1H, CCSER2, ADAM18, FAM53A, TIMCC, ART5, BMP1, CXXC1, DCDC1, FHL1, FTL, INPP5F, ARMCX3, CA14, IQCB1, HK2, EEPD1, IQGAP2, EML6, GPRC5C, HSPA13, LINC02903, ALKBH2, EIF2AK1, CCDC86,
BAG2, ATP1A2, EIF2B3, GGPS1, DMRTC2, CFL1, DDX25, BRME1, ANKRD12, COL23A1, FGFR1, ECM1, CCDC134, HSPA6, IPO11, CDADC1, ISG15, BOLL, CHID1, CLEC4M, GARIN2, FBXO8, KCNK15, ERGIC1, HM13,
IVD, KASH5, HSPA12B, COA8, GOLGA8F, ITPRIPL1, ACTRT1, DCXR, IKBKB, GON4L, DSE, CCDC107, ATP5PO, CYB5R1, HLA-E, ACR, ARHGAP20, DPP8, GRK4, DCAF6, GRB10, CIB4, CACYBP, ALPK2, EIF4E2,
DYRK3, CLASP1, DNMT3B, POFUT4, ARIH2OS, ACYP2, GPRC5B, ARL14EP, C1GALT1C1, DYNLRB1, HSF5, AK8, CYREN, FRMD8, ACIN1, CAPG, GPCPD1, GNPTG, DCUN1D3, CPS1, DYRK1B, ATP5IF1, ARHGAP33, FATE1, EPHA10,
ADNP2, DNAJC11, DRC4, COQ8A, INCENP, H6PD, CT83, BRAT1, GARNL3, CNOT3, H2AC25, CCNB3, HPD, AKAP3, COG5, SGF29, INTS7, HAUS7, DUSP19, EXO1, CHAF1A, CEP70, CEP162, ADCYAP1, BRCA1,
HS2ST1, COPE, HYCC1, CDH2, EP400, COX6A1, COX7B, DONSON, ACT, CLDN7, ATL2, FIBP, CEP76, IL15, EDEM3, INTS10, CSMD2, EIF4ENIF1, EZH2, CENPE, DGCR8, TLCD3B, F2, CDC14C, CYTH1,
ATMIN, GNRHR2, DNMT3A, HSD17B11, DNLZ, ARGLU1, ANAPC11, H2BC8, IFT38, IFT172, IFT122, INTS8, BPHL, GLI4, AHSG, DISP1, JTB, CDK8, FXR1, BYSL, FAM13B, IL1RAPL1, DCAF16, CYP2C8, TENT5A,
ARHGAP8, AGFG1, CC2D1A, GOLGA5, HNRNPUL2, FKBP6, ECT2, CKAP2, EGR2, CYYR1, GOT1, DOC2A, C4A, BTG3, DPH3, AKAP1, HSPB1, AHI1, ERO1B, FBXL22, CLEC2D, EMSY, CYB5R3, AKAP14, HYPK,
CCDC62, ASCC3, HSFX1, EXOC1, IL13RA2, COL4A3, ABRAXAS1, ANKRD20A1, CIZ1, HERPUD1, HNRNPK, JHY, FAM9B, CXCL16, CPSF7, CNTN3, CCDC66, DDX20, GAA, FERMT1, CCDC180, ARHGAP45, TEKTL1, ARHGEF10, FABP7,
EML5, JKAMP, COA4, IQCE, ADAM11, DYNC2LI1, GFI1, ATPSCKMT, C2orf69, ASIC3, CBLL1, ABCC11, GNA13, C3orf38, ARID3B, DAOA, CCNL2, FRRS1, B3GALNT2, BCL2, BTBD1, IGSF11, CLEC3A, COMMD1, DEFB126,
DENND6B, CCNY, CENPI, BECN1, AEBP2, GPSM1, AP2A2, DAZ3, CRYZL1, DBN1, GUCA1A, CLIC1, GOSR1, KCNT1, ETV6, FBF1, HSP90AA1, CEP128, GAB1, ANKMY1, APPBP2, ECM2, FANCE, GPATCH11, CSAG3,
HEY2, AAMP, CCZ1, INHBA, KANSL2, H2AC11, ATXN7, CMYA5, GGA2, EGFL6, CPSF2, ILKAP, DEFB128, KCNJ13, C1orf87, FHOD3, HAUS2, RETREG2, FYCO1, DNAJC5G, GCC2, CPO, GTF2A1L, ARV1, COL9A1,
ARL4D, CDC14B, BBS5, ESCO2, DBP, GARIN3, ARPC4, ARHGEF7, BOD1, HDAC2, FBXO31, BCLAF3, HSD11B1L, HHAT, WASHC3, ERLIN2, COASY, GLMP, HP1BP3, ASB17, INF2, IZUMO1, GRPR, FBXO17, DHX57,
CDH12, HNRNPA3, BRD8, CDY2A, ENGASE, CCT2, HDAC6, CTCFL, CPD, FLT3, FAM163A, CSE1L, ATOSB, CDY1, GTF2H2C, BUB3, TAMALIN, EARS2, GPR68, JCHAIN, KATNBL1, DCAF17, CEP44, ETNK2, GTF2IRD2,
CYLC2, BCL2L13, ASPSCR1, DHX32, BANF2, HECTD1, EPHX1, IPPK, DEFB129, ADAT1, FABP5, FGFR2, CLTC, DEFB124, B4GALNT3, GEMIN4, ID1, CEP192, CIART, ADSS1, FSCN1, ITIH5, IFT57, ASNS, CAPN11,
HSPA1L, CSRP3, HHLA1, ANKH, ARPP21, HPS4, HADHA, AIF1L, ERRFI1, IKBKG, ABCA8, CAST, CRAMP1, ANLN, FGGY, CFAP45, DNAI2, EFHD2, ATPAF2, GART, DLEC1, ANKRD49, CATSPERG, HSPA9, BRSK1,
CDCA5, CD47, DEFB106B, KCNK6, CUL9, IL12RB1, CSPP1, AFF3, DYNC1LI2, HOXA11, DHCR7, ANKEF1, GZF1, DDHD2, ATP10A, COXFA4L3, CDY1B, FEZF1, BTN3A3, COX6B2, C1QTNF7, DAB2, DALRD3, DEFB107A, AKR1E2,
ASB3, AKAP13, GSTK1, AKR1B15, IHH, AQP5, AKR1C1, DDX43, CDH3, GCLC, H2AC1, DIPK2B, FBXW5, CPXM1, ANKRD27, CCDC126, FOXD4, DNAJC5B, CDC42BPA, BIN2, DYSF, CATSPERE, DECR2, CCNYL1, DDX24,
JAG1, ACTL8, ABT1, HUWE1, ASMTL, HTRA3, HID1, AHCYL1, FGD5, GPC5, C9orf72, TEPSIN, FBXO15, DCST1, DNAH11, ANKRD13C, GALM, CMC2, IFT80, B4GALT1, CCDC40, CTNNA2, C14orf93, ANK3, GNPDA1,
ARMC9, CDK5, HERC6, AKR1C8, DAZ4, GPRASP2, GSPT2, FARP2, FRMD1, AKNAD1, ARL15, BRD9, GPR161, FXYD1, HSP90AB1, GALNTL5, CEP95, FGF22, ADAMTS7, CCDC90B, CAND2, GLYR1, ARSK, DEAF1, ANKRD34A,
FAM114A2, DMRT2, CEP41, ENPP6, IZUMO4, CLEC12A, CCNT1, FLRT3, GPS2, DIDO1, GPD2, DIO2, ACE, CNTN4, ANO6, GPAT2, ATP6AP2, CFAP70, ADD3, DRC7, FER, GCNA, CLDN2, ACTR5, CAPZB,
CEP85L, HSDL2, DDX53, DEFB106A, ODAD2, GHDC, CASP4, DEPTOR, HSD17B3, AMPD2, GIN1, DMRTA1, CMTM2, FYTTD1, CLUH, ITFG2, DUSP7, DLGAP1, COL6A5, ABHD2, CDK19, DEFB107B, IL7R, CHST14, CDC25C,
HAUS1, APOBEC3G, C2orf66, DEFB125, DDX10, BCLAF1, ZNG1C, GOLGA7, FANCB, KAT5, DENND5B, SPACDR, CNOT1, ELP2, JAZF1, IFNAR1, CNNM3, ZBED8L, NOP53, BBOF1, ACSL6, BLOC1S3, DNAJC16, FUT4, EGF,
AGBL5, HPN, ACSBG2, VPS35L, ADH1B, ODAPH, GUF1, IL4R, CHMP4B, CDC7, EFCAB13, CBLB, ANKRD13B, CTNNBL1, DCAF4, BRDT, GK2, EXOC4, INCA1, CYB5R2, SPACA9, CELF2-AS1, GEMIN6, ANKRD17, FBXO9,
COPS7A, EVPL, HES6, CTTN, ARSA, HLTF, GSTCD, GRSF1, ABHD17AP1, FGFR4, GNS, EPCAM, CTAGE8, NAXD, ARHGAP11A, CTTNBP2NL, HHEX, BBX, HSPH1, GAL3ST4, ANAPC2, DEPDC5, CCZ1B, ACTL7A, AKT1,
GOLGA6A, JPT1, IFT88, ABHD17A, DHX30, GNG11, CEACAM19, CAPZA2, DRD5, ATP2A3, DSG4, CPEB1, CHRM3, MIMS2, C1orf115, CFD, ELMO1, C1QTNF6, GKAP1, CDC25B, GSTM2, CAND1, AKTIP, EPB41L5, FHL5,
ARHGEF39, CCDC39, CETN3, GEM, ASIC1, FAM186B, PLAAT2, CLDND1, ADAM33, EML3, ACOT13, CUL7, BMP8B, ELOVL2, GLIPR1L1, BAGE2, ARID2, GUK1, GNB1, CABS1, C20orf141, DUSP15, ARHGAP35, H1-7, FANCL,
ARID4B, CDKN2C, APOBEC4, BTBD7, A1BG, DDHD1, ATAD3A, CDH13, ACSS1, HNRNPC, DMRTA2, DCAF12, BAZ1A, ERCC2, CASKIN2, GPHN, GLE1, COQ9, DHCR24, BPNT2, AGA, EGFL7, CACFD1, FREM1, IDE,
CEP170B, HSD11B1, AGMAT, HBP1, CHAD, BMPR1B, FEZ2, CCDC88A, CEP63, ITGB1BP1, CDK5R1, ALG13, CANT1, C3orf18, CRISPLD1, ISL1, CLCN2, CIRSR, BAZ2B, ARHGEF10L, CTPS1, GAREM1, CEP120, CLCN3, CBR1,
CST8, IGFBPL1, EMC10, CCAR1, ERBB2, RACK1, GOLGA2P5, CDNF, CYB5B, CLK2, ANKRD26, EMILIN3, CCNI, CEP164, ARHGAP42, CLDN12, KANSL1, EIF5, EFCC1, COG2, GPHRB, AMPD3, DEFB127, GDF7, ERI1,
FFAR3, CMPK2, IMMT, HSPD1, FOXA1, CENPQ, CHRNA7, DFFA, DHDDS, FXYD3, B4GALNT2, DDX28, FMR1NB, C16orf46, AHCTF1, EGR3, H3-5, DRG1, DHRS1, CETN2, AMHR2, H1-9P, HSD3B7, GTF2I, BBS4,
DEPDC1, CLPX, ATG4C, CSN2, H3-3A, ATG12, CEP72, INSIG1, AMOTL2, F2RL1, GSTO2, HCCS, CSNK1G2, COPRS, GLT1D1, C18orf32, DUSP4, BCL2L11, CALCR, AHCY, CCDC136, CADPS2, GRHPR, DTNA, BPIFA3,
KAZN, CYTH2, GBP4, FAM107A, ELMO2, KCNMB2, DPY19L2, ARF5, ALDH9A1, CMTM1, KCNIP1, RAMAC, DNAJB1, APPL2, DR1, FGF18, ATG10, ATP6AP1, COX7C, ASXL3, ESRP1, HMGN1, DNAH7, CMTR1, GPHRA,
FLYWCH1, GNAL, GRHL3, DDX60L, CLDND2, HSFY2, ATG16L1, WASHC2C, GDF6, CALML4, GAPDHS, MACROH2A1, DZANK1, AP3M2, DEPDC7, DRAM2, HSPA8, BIRC5, FOCAD, CPXM2, DRC11, CYP2A6, EPPIN, FAM220A, EBAG9,
GOLT1B, ABCB5, HNRNPA2B1, FAM209A, ATG4A, CHURC1, IMP3, CYP2C9, HNRNPA1, HYAL3, ADPRHL1, CTSS, ARG2, C16orf78, ATXN3, AGPAT3, BAZ1B, DHX36, DIS3, DNAJA1, DNAJC10, CBX1, FBXO7, BUB1, DDX55,
EIF4E, DNAH8, FANCM, GABRB3, FKBPL, CRISP2, EXO5, CDK16, GXYLT1, CATSPER1, GNL2, GLS2, ENOX2, EPB41L2, HIPK2, CABLES1, GALE, CDC42EP3, AURKC, FAM111B, CRB3, DEUP1, CA2, EFNB3, ITPRIP,
HARS1, CEL, C1QTNF9B, CWC15, DNAH17, IL17RE, GCNT7, DNAJB12, CALCOCO1, EXD1, HVCN1, SPATA31F1, ADD1, ARSD, ADAM29, BCAR3, ADPGK, ALDH1A2, CDK1, CDC42EP4, IPO7, AFF2, CFAP410, AATF, FOXD4L1,
CARF, APLP1, IVNS1ABP, DCAF15, CXCR3, CSNK1G3, EPC2, ASB14, C1orf198, DPY19L2P2, ACBD5, CCDC181, ARL6, ITGA3, CNNM4, CIMIP2A, CTNS, ARHGEF3, ADAM20, DNTTIP2, BDH1, EHMT1, CALCOCO2, CENPU, C1QBP,
FGFBP1, FSCN3, GK3, FAM76B, MTRFR, CDK15, DHX38, INO80, ZNF875, FOXP1, HDHD5, INSL6, EPRS1, EFHC2, ASAP3, CYB5R4, EIF5B, ABCG2, IQUB, H3-4, CEP170P1, KAT2A, DAZ2, EIF2B4, GSG1,
GRPEL1, GGT6, CST9L, COLGALT1, GEMIN5, ISY1, ADGRF4, BRS3, DYNC2H1, FAN1, FBXO38, ASXL1, ZNG1E, DNAJC30, HSPBAP1, DGLUCY, AREL1, AKT3, BRD4, CNKSR2, C6, FRAS1, SPOUT1, HSF2BP, ENKUR,
CC2D1B, DIRAS2, ADCYAP1R1, HYI, DDX11, ETV2, FOLR1, ESRRB, BMP2K, CACUL1, GPAT4, FBXO21, CRYBG3, JARID2, CELF1, FBH1, HSPB7, CAB39, CDAN1, GORAB, CTAGE4, C19orf12, ADI1, FAM174B, ACACA,
FAM9C, KANK2, CCRL2, CRYZ, COBLL1, CMTR2, ARHGEF40, RMP64, POFUT3, ADARB1, GTF2H3, FIZ1, EDARADD, CMAS, MIA2, AGBL3, CLCN7, ECE2, DIP2A, G3BP1, HCFC1R1, GPR135, GOLGA8EP, ARHGAP22, AP5M1,
ATG4D, EXOC7, EIF2AK4, CFH, GPI, GNA11, ATIC, HNRNPDL, CYLC1, DCTN4, ABCF1, CNST, EXOC2, ATP2C1, CSN1S1, BTN1A1, AANAT, DEDD2, CUL4B, GLUL, CALHM6, BABAM1, CLGN, HSFY1, DCAF11,
SPMIP6, ELP4, DDX3Y, ERFE, CHCHD4, DNAH12, FIGNL1, ATP8A2, CNOT6L, CCNI2, EPN1, DIPK1C, GPRIN1, HDAC11, EIF3A, INO80C, BTRC, IRF2BP1, CTPS2, AMFR, GNRHR, GPAA1, BRMS1, DPEP2, FBXO24,
COMMD4, DBNL, IL17RD, C2CD2, ANGPT4, FMNL3, GPAT3, APOL3, FANCI, GSDME, GSDMD, ENOX1, CSTF1, GABRB2, COPB2, KNL1, GOLGA6B, IZUMO2, CLDN14, CD63, IL4I1, BBC3, CNNM1, GASK1B, ACAD10,
DNAJB8, CLASP2, ARHGEF26, IGFN1, DNAH10, BRD2, DCTD, CCDC51, CLTCL1, ABHD1, CHPT1, DDX52, IMPACT, EPM2A, IL25, CNEP1R1, CDK5RAP2, ATG7, GOLPH3, GPS1, ANO10, COG7, ELAVL2, ACTG1, SLF1,
FAHD2B, EPC1, GYG2, COQ10A, CTDP1, H2BC1, GGA3, FAM209B, CSTF3, GRB7, CSAG2, AVPR2, ATP5F1A, DNAJB13, HERC2, GNG5, ATP6V0A1, INTS3, KANK1, IGSF10, CEP43, GPBP1L1, ARHGAP11B, FAXC, CDKL3,
GPR18, GARIN4, DOCK10, CNOT10, DDX31, HIPK4, ESYT3, CHDH, ASRGL1, CGREF1, ERG, BCAR1, CREM, CABYR, COPB1, CRY1, ARFGAP1, CFAP58, IFT43, DIPK2A, DGKH, GLCCI1, EEF2, SLF2, GABRA5,
CD36, GLB1, DMRTC1, FAM234A, ASB5, NIBAN1, ADAM2, H2BC21, EIF2AK3, DNAH5, HSFX2, GLYCAM1, ARFGEF1, HNRNPH2, CEP112, ANP32B, ATP9B, CDK7, ARHGEF6, CDK10, HTR2A, ANAPC4, ACSS3, GSN, COTL1,
ATP1A4, JRKL, BCKDHB, CDK12, ERCC6L, GPX4, GTSF1, ARMH4, CCDC110, BDH2, INPP4B, ERF, ARRDC4, GLRX5, COLEC11, DSEL, DUSP10, FOXJ1, DYRK4, HMOX2, HIKESHI, CCNB2, HACD2, ACTG2, EXOC3L2,
CCIN, CYP27C1, IMP4, ADGRA2, BFSP1, ABHD12, DEFB108B, CXCL1, ACTL7B, GTPBP4, ACTR1A, ERP29, HNRNPR, DDX11L8, PLAAT5, DNAH2, CSTL1, EVA1B, ANKRD37, DDI1, INTS6, C18orf54, CNTNAP3B, DCLRE1B, EGLN2,
INPP4A, CDH24, B4GALT3, ARL13A, FASTKD1, KATNAL2, IPO13, IGSF1, ADAD2, FAM194C, ERBB4, ADAM5, EPHB4, ELL2, IL16, INO80D, IFT74, GGA1, EDRF1, ITM2C, BAHD1, CHPF, CLEC1B, DNAJC15, HACL1,
FAM170A, ACTRT2, ETV1, CDC73, DUSP5, ABHD15, ASB9, CRY2, FAR2, AIDA, ARMC3, BRCC3, KCND1, ANKRD28, ATL3, CMTM6, ATRIP, BACE2, B3GNT1, CASC3, CAMK2B, GIGYF2, CFAP263, CALR3, CCNP,
H2BC7, CEBPZ, DENND2C, CNN1, DGAT2, DPY19L1, HCFC2, GPRC5D, ELMOD2, AGXT2, FAT2, CDIP1, INHA, HEG1, CEP290, CEP57
